synaptic assembly at neuromuscular junction
Danio rerio, Gene Ontology annotations

The assembly of a synapse at a neuromuscular junction.

Identifier: GO:0051124
Parent terms: is a synapse assembly; is a neuromuscular junction development; is a developmental growth
Aspect: biological process
Evidence codes: IBA biological aspect of ancestor; IMP mutant phenotype

Genes annotated directly (4):
- efhc2 (EF-hand domain containing 2): involved in, IBA
- gars1 (glycyl-tRNA synthetase 1): acts upstream of or within, IMP PMID:35356895
- smn1 (survival of motor neuron 1, telomeric): acts upstream of or within, IMP PMID:34302176
- vwa1 (von Willebrand factor A domain containing 1): acts upstream of or within, IMP PMID:33559681
